LUNG EPITHELIAL CELL
Homo sapiens, Enrichr library ARCHS4 Tissues

Set type: genes most highly and specifically expressed in a cell line or tissue across uniformly processed public RNA-seq samples
Resource: http://amp.pharm.mssm.edu/archs4

Genes (2315):
A4GALT, A4GNT, AARS1, ABCA12, ABCC3, ABCG4, ABHD16B, ABHD8, ABLIM2, ACER2, ACKR1, ACOT4, ACSS2, ACTG1P20, ACTR5, ADAM11, ADAM15, ADAM21, ADAM21P1, ADAM9, ADAMTS13, ADAMTS15, ADAMTS7, ADAMTS7P1, ADAMTS7P3,
ADAMTSL5, ADAT3, ADCK2, ADCK5, ADCY3, ADCY6, ADGRA2, ADGRF4, ADGRG6, ADGRL2, ADM2, ADM5, ADORA1, ADORA2B, AEN, AFAP1, AFAP1L1, AFG3L2P1, AGR2, AGRN, AHCY, AHNAK2, AIFM2, AJUBA, AK4P3,
ALDH1A3, ALDH1L2, ALDH3A1, ALDH3B2, ALG12, ALG1L9P, ALK, ALKAL1, ALOX12B, ALOXE3, ALS2CL, ALX1, ALX3, AMH, AMIGO1, AMOTL1, AMOTL2, ANKHD1-EIF4EBP3, ANKRD18A, ANKRD18B, ANKRD18EP, ANKRD2, ANKRD20A1, ANKRD20A10P, ANKRD20A11P,
ANKRD20A18P, ANKRD20A2P, ANKRD29, ANKRD31, ANKRD33B, ANKRD34B, ANKRD52, ANKRD65, ANLN, ANO9, ANOS2P, ANP32AP1, ANXA3, ANXA8, ANXA8L1, AOC2, AOX1, AP1M2, AP1S1, APH1A, APOBEC3B, ARAP3, AREG, ARHGAP11A, ARHGAP23,
ARHGAP39, ARHGAP40, ARHGEF16, ARHGEF17, ARHGEF19, ARHGEF25, ARHGEF28, ARHGEF34P, ARHGEF35, ARHGEF37, ARHGEF5, ARID3C, ARL13B, ARL2-SNX15, ARL4D, ARSI, ARSJ, ARTN, ARVCF, ASAH2, ASAP3, ASCL5, ASF1B, ASIC1, ASIC3,
ASNS, ASNSP1, ASPHD1, ASPM, ASS1, ASS1P12, ASS1P7, ASS1P9, ATAD2, ATAD3A, ATF4P1, ATF4P2, ATF4P4, ATG4D, ATN1, ATP13A3, ATP2C2, ATP5F1AP2, ATP5MC1P4, ATP5MF-PTCD1, ATP6V0A4, ATP6V1B1, ATP6V1E2, ATXN2L, AUNIP,
AURKA, AURKAP1, AURKB, AVPI1, AXIN1, AZIN2, B3GAT3P1, B3GNT3, B3GNT9, B4GALNT1, B4GALNT4, B4GALT2, B4GALT7, BACE2, BAIAP2, BAIAP2L1, BAX, BBC3, BCAM, BCAR1, BCAR3, BCL2L1, BCL2L10, BCL2L12, BCL2L2-PABPN1,
BDKRB2, BEND3P1, BEND3P3, BEST2, BGLAP, BGN, BHLHA15, BIK, BIRC5, BIVM-ERCC5, BLM, BLOC1S5-TXNDC5, BMP1, BMP4, BMPR1AP1, BMS1P10, BMS1P15, BMS1P7, BNC1, BNIP3P11, BNIP3P15, BOD1, BOK, BORCS7-ASMT, BORCS8-MEF2B,
BRAFP1, BRCA1, BRCA2, BRIP1, BRPF3, BRSK1, BTBD6, BTC, BTF3P5, BTG3, BTN2A2, BUB1, BUB1B, BUB1B-PAK6, C11orf16, C1DP1, C1GALT1C1L, C1orf116, C1QL1, C1QL4, C1QTNF5, C1R, C20orf96, C3, C4B,
C7orf57, CA7, CA9, CABLES2, CACNB1, CACNG6, CADM3, CADM4, CALML3, CALR, CALR3, CAMK2N2, CAMSAP3, CANT1, CANX, CAPN14, CARD10, CASKIN1, CASKIN2, CATSPER1, CATSPER3, CATSPER4, CATSPERQ, CAV1, CAVIN1,
CBARP, CBLC, CBS, CBX1, CBX4, CBX8, CCDC102A, CCDC106, CCDC15, CCDC154, CCDC178, CCDC188, CCDC3, CCDC68, CCDC71, CCDC74B, CCHCR1, CCL20, CCL27, CCL3P1, CCN1, CCNA1, CCNA2, CCNB1, CCNB2,
CCNB3, CCNE2, CCNJL, CCNO, CD164L2, CD1D, CD70, CDC14C, CDC20, CDC20P1, CDC25A, CDC25B, CDC25C, CDC37P1, CDC42BPB, CDC42BPG, CDC42EP1, CDC42EP5, CDC45, CDC50B, CDC6, CDC7, CDCA2, CDCA4, CDCA5,
CDCA7, CDCA8, CDCP1, CDH1, CDH24, CDH3, CDIPTOSP, CDK1, CDK2, CDK3, CDK7P1, CDKL2, CDKL4, CDKN1A, CDKN2A, CDKN2B, CDKN2C, CDKN3, CDR2L, CDS1, CDT1, CEBPB, CEBPG, CEL, CELSR2,
CELSR3, CENPA, CENPB, CENPH, CENPM, CENPO, CENPP, CENPQ, CENPS-CORT, CEP120, CEP131, CEP170B, CEP55, CEP72, CERS1, CETN4P, CFAP144, CFAP184, CFAP77, CFB, CFL1P5, CGB1, CGB2, CGB3, CGB5,
CGB7, CHAC1, CHAD, CHADL, CHAF1A, CHRDL2, CHST3, CHTF18, CIB2, CICP16, CICP26, CIMAP1C, CIT, CITED4, CIZ1, CKAP2L, CKLF-CMTM1, CKMT1A, CKMT1B, CKS1B, CKS1BP7, CLCA2, CLCF1, CLCNKB, CLDN1,
CLDN23, CLDN7, CLGN, CLIC4, CLPSL2, CLSPN, CLTB, CLTCL1, CLTRN, CLXN, CMC4, CMTM1, CMTM4, CMTM8, CNFN, CNKSR1, CNN2P1, CNN2P4, CNN2P8, CNOT12, CNOT6LP1, CNTFR, CNTNAP1, CNTNAP3P2, COBL,
COCH, COL11A2, COL16A1, COL17A1, COL25A1, COL4A2, COL4A3, COL4A4, COL4A5, COL4A6, COL7A1, COL8A1, COL8A2, COL9A3, COMTD1, COPZ2, CORO6, COX8C, COXFA4L2, CPLANE2, CPNE7, CPS1, CPSF4L, CPTP, CPZ,
CRACD, CRACDL, CRB3, CROCCP4, CROCCP5, CRTAP, CRYBG2, CSF1, CSF3, CSNK2A3, CSPG4, CSPG4P10, CSPG4P11, CST4, CST6, CSTA, CT45A11P, CTAGE11P, CTAGE15, CTAGE4, CTAGE8, CTDSPL, CTF2P, CTSZ, CTU1,
CUEDC1, CUZD1, CXCL1, CXCL3, CXCL5, CXCL6, CYCSP39, CYCSP45, CYGB, CYP1A1, CYP1B1, CYP27B1, CYP2S1, CYP39A1, CYP4F2, CYP4X1, CYP4Z1, CYSRT1, CYTH3, DAAM2, DAB2IP, DACT2, DAG1, DAP3P2, DBIL5P,
DBNDD2, DCAF15, DCLRE1A, DCLRE1B, DCLRE1CP1, DCST1, DCST2, DDI2, DDIAS, DDIT3, DDO, DDR1, DDRGK1, DDX11, DDX12P, DDX50P2, DENND10P1, DEPDC1, DEPDC1B, DERL3, DGKZP1, DHCR24, DHCR7, DHDH, DHFR,
DHFRP1, DHRS13, DHX40P1, DIAPH3, DKK1, DKKL1, DLG5, DLK2, DLL3, DLX3, DLX4, DMGDH, DMRT2, DMRTA1, DMRTA2, DNA2, DNAAF19, DNAAF3, DNAI1, DNAI3, DNAJA1P2, DNAJB11, DNAJC1, DNAL4, DNASE1L1,
DND1P1, DOCK6, DOHH, DOK7, DOLPP1, DONSON, DPY19L2P3, DQX1, DRC10, DRC11, DRP2, DSC2, DSCC1, DSG2, DSG3, DSN1, DSP, DTL, DTX3, DUOXA1, DUS1L, DUSP13B, DUSP15, DUSP4, DUSP5P1,
DUSP9, DUX4L26, DUX4L50, DVL1, DVL2, DYNC2I2, DZIP1L, E2F1, E2F7, E2F8, EBF4, ECE1, ECHDC3, ECI1, EDIL3, EDN2, EDNRA, EEF1A1, EEF1A1P1, EEF1DP1, EEF1E1P1, EEF2, EFEMP1, EFHD1, EFNA1,
EFNA4, EFNB1, EFNB3, EGFLAM, EGFR, EHF, EI24P2, EIF2S2P3, EIF2S2P4, EIF4A2P3, EIF4BP3, EIF4BP6, EIF4BP7, EIF4BP9, EIF4EBP1, ELF4, ELFN2, ELK1, ELMO3, ELOVL3, ELOVL4, EMD, EME1, EMX1, ENGASE,
ENHO, ENKD1, ENO1P4, ENPP7P12, ENPP7P6, ENPP7P9, ENTPD2, ENTPD8, EPAS1, EPB41L4B, EPCAM, EPHA2, EPHB4, EPN3, EPPK1, EPS8L1, EPS8L2, ERAP1, ERAS, ERCC6L, ERFE, ERICH2, ERICH5, ERLEC1P1, ERRFI1,
ESPL1, ESPN, ESRP1, ESRP2, ETNK2, ETV2, ETV4, ETV7, EVC, EVC2, EVPL, EVPLL, EXO1, EXOSC3P1, EYA2, EYA4, F12, F8A3, FAAP100, FADS1, FADS3, FAM111B, FAM131C, FAM167B, FAM169A,
FAM171A2, FAM182B, FAM187A, FAM218A, FAM220BP, FAM220CP, FAM24B, FAM27E3, FAM3C2P, FAM43B, FAM50A, FAM53A, FAM81A, FAM86B2, FAM86HP, FAM86JP, FAM90A24, FAM91A3P, FANCB, FANCD2P2, FANCE, FANCG, FANCI, FASN, FAT2,
FBF1, FBLN1, FBLN2, FBN2, FBXL16, FBXL6, FBXL9P, FBXO16, FBXO17, FBXO2, FBXW11P1, FDXR, FEN1, FERMT1, FGD1, FGF17, FGF2, FGF21, FGFBP1, FGFRL1, FHIP1A, FHL3, FIBCD1, FIBIN, FIGNL1,
FJX1, FKBP10, FKBP1B, FKBPL, FLG, FN3KRP, FNDC4, FOSL1, FOXA1, FOXA2, FOXC1, FOXC2, FOXD1, FOXD2, FOXD4, FOXD4L1, FOXE1, FOXK2, FOXL1, FOXL2, FOXM1, FOXO3B, FOXO6, FRMD6, FSTL3,
FTH1P20, FTH1P7, FXYD3, FZD2, FZD6, FZD9, GAA, GABRD, GABRR2, GADD45A, GAL3ST2, GAL3ST3, GALR2, GANAB, GAPDHP46, GARIN5A, GAS1, GAS2L2, GAS6, GASK1A, GATA6, GCOM1, GDF15, GDF6, GDI1,
GEMIN8P4, GFER, GFPT2, GFRA3, GGH, GGN, GGT7, GINS1, GIPC1, GIT1, GJA3, GJB2, GJB3, GJB4, GJB5, GJC2, GJD3, GKAP1, GKN1, GLI2, GLIS2, GLRB, GLS2, GMEB2, GNA11,
GNB3, GNG12, GNL3LP1, GNPDA1, GNRH2, GNRHR2P1, GOLGA2P10, GOLGA2P2Y, GOLGA2P7, GOLGA8H, GOLGA8S, GOLGA8UP, GOT2P2, GOT2P3, GPC1, GPR156, GPR176, GPR179, GPR19, GPR3, GPR39, GPR62, GPR75-ASB3, GPR87, GPRC5D,
GPRIN2, GPT2, GPX8, GRAMD2A, GRB7, GREB1L, GRHL2, GRHL3, GRID2IP, GRINA, GRK6, GSDME, GSTT2, GSTT2B, GTF2F2P1, GTF2H4, GTF2IRD1, GTPBP2, GUSBP4, GYG1P1, GYG1P3, GZF1, H1-0, H1-10, HAND1,
HASPIN, HAUS6P3, HCG4, HCG4P11, HCG4P3, HCG4P5, HCG4P7, HCN3, HDAC11, HEG1, HELZ2, HES4, HES7, HEXB, HGH1, HIRIP3, HK2P1, HLA-B, HLA-K, HMGA1P1, HMGB1P31, HMGB3P22, HMGN1P35, HMGN2P8, HMGXB3,
HMMR, HMSD, HNRNPA1P10, HNRNPA1P16, HNRNPA1P67, HNRNPA1P72, HNRNPA3P12, HNRNPA3P5, HNRNPABP1, HNRNPCP7, HNRNPKP4, HNRNPUL2-BSCL2, HOXA1, HOXB2, HOXB4, HOXB7, HOXB9, HR, HRAS, HRCT1, HRNR, HS1BP3, HS3ST6, HS6ST2, HSD17B1P1,
HSD17B3, HSD3BP5, HSF2BP, HSFX1, HSFX2, HSP90B1, HSPA13, HSPA5, HSPA8P8, HSPA9P1, HSPD1P1, HSPD1P10, HTR1B, HYOU1, ICAM1, ICAM5, IFNB1, IFNLR1, IFNWP19, IFNWP2, IKBKGP1, IL12A, IL1A, IL20RB, IL22RA1,
IL36R, IL6, IL6STP1, IL9RP3, INAFM1, INCENP, INHA, INHBE, INMT-MINDY4, INO80B-WBP1, INPP5J, INPPL1, INTS6P1, IP6K3, IPO7, IPO7P2, IPO8P1, IQCH, IQCJ-SCHIP1, IQGAP3, IRAK1, IRF2BP1, IRF6, IRF7, IRS1,
IRX1, IRX2, IRX3, IRX4, ISCA1P1, ISL2, ISM2, ITGA3, ITGB4, ITGB6, ITGBL1, ITPKA, ITPR3, IVL, IZUMO4, JADE3, JAG2, JPH2, KAAG1, KAT2A, KAZALD1, KBTBD11-OT1, KCNB2, KCND1, KCNE2,
KCNE5, KCNG2, KCNIP3, KCNJ12, KCNK15, KCNK5, KCNQ4, KCNS3, KCTD14, KDF1, KDM4D, KHSRP, KHSRPP1, KIF11, KIF15, KIF20A, KIF23, KIF24, KIF2C, KIF4A, KIF4B, KIF7, KIFC1, KIFC2, KIRREL1,
KLC2, KLF14, KLF15, KLF16, KLF5, KLF9, KLHDC9, KLHL10, KLHL17, KLHL25, KLHL29, KLHL5, KLK14, KLK5, KLRC2, KLRG2, KNOP1P4, KRABD1, KRABD3, KREMEN2, KRR1P1, KRT10-AS1, KRT14, KRT16, KRT16P6,
KRT17, KRT17P1, KRT17P2, KRT17P3, KRT17P6, KRT18, KRT18P10, KRT18P28, KRT18P5, KRT18P55, KRT19, KRT19P1, KRT23, KRT5, KRT6A, KRT6B, KRT7, KRT8, KRT80, KRT81, KRT83, KRT85, KRT86, KRT87P, KRT8P18,
KRT8P33, KRT8P39, KRT8P45, KRT8P46, KRT8P8, KRT9, LAD1, LAGE3P1, LAMA3, LAMA5, LAMB1, LAMB2, LAMB3, LAMC1, LAMC2, LAMP3, LAP3P2, LARGE2, LARP6, LBX2, LCA5, LCN2, LDLRAD3, LEMD2, LETM1P2,
LGALS3BP, LGALS7, LGALS7B, LGMNP1, LHX3, LHX5, LHX6, LIF, LIFR, LIG1, LIN9, LINC00266-2P, LINC01556, LINGO2, LIPT2, LMNB1, LMNB2, LMTK3, LOC102724560, LONP1, LOX, LOXL1, LPAR1, LPL, LRFN4,
LRIG3, LRP4, LRP5, LRRC14, LRRC20, LRRC23, LRRC37A15P, LRRC42, LRRC45, LRRC59, LRRC73, LRRC75B, LRRC8E, LRRFIP1P1, LRRIQ3, LRTM3, LSM12P1, LSM14B, LSR, LTBR, LURAP1L, LVRN, LY6D, LY6K, LY75-CD302,
LYNX1, LYPD6, LYPD6B, LZTS2, M1AP, MACROD1, MACROH2A2, MAFG, MAL2, MAMSTR, MANEAL, MANF, MAOA, MAP1LC3A, MAP3K10, MAP3K6, MAP6D1, MAPK11, MAPK15, MARCHF10, MARVELD1, MAST2, MASTL, MATCAP2, MATN3,
MATN4, MC5R, MCAM, MCIDAS, MCM10, MCM2, MCM3, MCM4, MCM8, MCTS2, MDC1, MDFI, ME1, MEF2B, MEIS3, MEIS3P1, MEIS3P2, MELK, MELTF, MEMO1P1, MESP1, MESP2, MET, METRN, METTL15P1,
METTL27, MEX3D, MFGE8, MGARP, MGAT4B, MGME1, MIA-RAB4B, MIB2, MICAL2, MICB, MICOS10-NBL1, MICOS10P3, MID2, MIER3, MIMS3P, MINK1, MIR1199, MISP, MKI67, MKNK2, MKRN4P, MKX, MLLT1, MLXIPL, MMP14,
MMP15, MMP28, MND1, MNMIP1, MNS1, MNX1, MOCOS, MOCS1, MOGS, MPP2, MPRIPP1, MRAP2, MRC2, MRGBP, MROH6, MRPL30P1, MRPS36P1, MSC, MSH4, MSH5-SAPCD1, MSL3B, MSLN, MSLNL, MST1P2, MST1R,
MSTO2P, MT1A, MT1E, MT1JP, MT1L, MT1M, MT2A, MTA1, MTARC2, MTCO3P22, MTFR1, MTFR2, MTHFD2, MTHFD2P7, MTMR4, MTND4P24, MTNR1A, MTSS2, MTX1LP, MUC5AC, MXRA7, MYBL1, MYBL2, MYO19, MYO1C,
MYOT, MYPOP, MYRFL, N4BP3, NACAD, NACC1, NAGS, NAP1L1P1, NAP1L1P3, NAT14, NBL1, NCAPD2, NCAPD3, NCAPG, NCAPG2, NCAPH, NCAPH2, NCKIPSD, NCOA3, NCR3LG1, NDC1, NDOR1, NECAB3, NECTIN1, NECTIN4,
NEIL3, NEK2P4, NELFB, NEMP1, NEMP2, NETO1, NETO2, NEURL1B, NEURL2, NEURL4, NEUROG3, NFATC4, NFE2L3P1, NFKB2, NFKBIL1, NGB, NGEF, NGF, NGFR, NHLH2, NHLRC1, NHSL3, NIBAN2, NIFKP6, NINL,
NIPA1, NIPAL4, NKD2, NKX1-2, NKX2-5, NKX2-8, NLGN2, NLRP3P1, NLRX1, NMBR, NME1-NME2, NMU, NNMT, NOC2LP1, NODAL, NOL8P1, NOP56P1, NOP56P3, NOTUM, NPAS1, NPM1, NPM1P22, NPM1P23, NPM1P9, NPM2,
NPM3, NPW, NR0B1, NR2C2AP, NR2F6, NRARP, NRBF2P4, NRBP2, NRCAM, NRG2, NRM, NRSN2, NRTN, NSD2, NSMF, NT5C3AP1, NT5DC2, NTF4, NTN1, NUCLEOLINP2, NUDT12, NUDT19P3, NUF2, NUP205, NUP62CL,
NUS1P1, NUS1P2, NUSAP1, NUTM2A, NUTM2E, NUTM2G, NXN, NXPH3, NXPH4, NYAP1, OAS3, OCRL, ODAD2, ODAD2P1, ODAD4, OGFRL1, OIP5, OPLAH, OR2A7, OR2AG2, OR2H2, OR2S1P, OR6E1P, OR7E126P, OR7E14P,
ORC1, OSBPL5, OSBPL7, OSMR, OSR1, OSR2, OTP, OTUB2, OTX1, OVOL1, OVOL2, OVOL3, OXCT2, OXCT2P1, P2RY2, P3H3, P4HA2, PABPC4L, PACSIN3, PADI3, PAK6, PALB2, PALM2AKAP2, PALM3, PAN2,
PANK3, PAQR4, PARD3, PARD6A, PARP10, PARP1P1, PARP2, PARP4P1, PARS2, PATL1, PAX9, PBK, PCDH20, PCDHA11, PCDHA13, PCDHAC1, PCDHAC2, PCDHB5, PCDHGA11, PCDHGB2, PCDHGB3, PCDHGB5, PCDHGB7, PCED1A, PCGF2,
PCK2, PCNA, PCSK4, PCSK9, PCYOX1L, PDE4DIPP1, PDF, PDGFRL, PDIA4, PDLIM4, PDZK1IP1, PEAR1, PEBP1P1, PEDS1-UBE2V1, PEG10, PELI3, PENK, PER3, PERM1, PERP, PEX6, PFDN6, PFN4, PGLYRP4, PHC1P1,
PHF13, PHF19, PHF2, PHGDH, PHKA1, PHLDA2, PHLDA3, PHLDB2, PI3, PI4K2A, PIANP, PID1, PIDD1, PIGZ, PIM3, PIMREG, PIP5K1A, PITPNM3, PITX1, PKD1P1, PKDREJ, PKMYT1, PKN3, PKP1, PKP3,
PLAAT1, PLAC1, PLAU, PLCD1, PLCG1, PLCH2, PLEK2, PLEKHA3P1, PLEKHA4, PLEKHA8, PLEKHF1, PLEKHG4, PLEKHG6, PLEKHN1, PLK4, PLS1, PLXNB1, PLXNB2, PLXNB3, PMCH, PMS2P10, PMS2P9, PNLIPRP3, POC1A, POFUT1,
POGLUT2, POGLUT3, POLD1, POLE2, POLK, POLRMTP1, POM121L2, POM121L9P, POMGNT2, POPDC3, PORCN, POU4F1, PPARGC1A, PPDPF, PPFIA3, PPIAP22, PPIAP9, PPIC, PPL, PPM1E, PPM1J, PPP1R13L, PPP1R14BP3, PPP1R14C, PPP1R15A,
PPP1R26, PPP4R4, PRADC1, PRC1, PRCD, PRDM12, PRELID1P1, PRH2, PRIM1, PRKCSH, PROB1, PROS1, PROSER2, PRPF19, PRPH, PRPS1P2, PRR15, PRR18, PRR22, PRR25, PRR36, PRR5-ARHGAP8, PRR7, PRRG1, PRRG2,
PRRT4, PRSS16, PRSS21, PRSS22, PRSS3, PRSS44P, PRSS45P, PRSS8, PRX, PSAPL1, PSAT1, PSAT1P1, PSCA, PSMB3P2, PSMC1P2, PSMC3IP, PSORS1C1, PSPHP1, PSRC1, PTCHD3P1, PTENP1, PTGES3L-AARSD1, PTGFR, PTGFRN, PTK7,
PTPDC1, PTPN21, PTPN23, PTPRF, PTPRU, PTX3, PUSL1, PVR, PWP2, PWWP2B, PXDC1, PXDN, PXMP2, PXT1, PYCR1, QRFPR, QSOX2, RAB11FIP5, RAB23, RAB25, RAB28P5, RAB32, RAB38, RAB3IL1, RAB40A,
RAB43P1, RAB4B-EGLN2, RAB5CP2, RACGAP1, RAD18, RAD51, RAD51AP1, RAD54B, RAD54L, RAET1G, RAET1K, RAET1L, RAG1, RAI1, RAPH1, RARG, RASIP1, RASSF10, RASSF7, RBAK-RBAKDN, RBBP8, RBCK1, RBL1, RBM11, RBM24,
RBPMS2, RCC1, RCCD1, RCOR2, RDM1, RECQL4, RECQL5, REEP2, REEP4, RELB, RELL2, RFC3, RFC4, RFC5, RFESD, RFNG, RFXAP, RGP1, RGPD3, RGS20, RGS7, RGS9BP, RHBDF1, RHBDL1, RHBDL3,
RHCE, RHCG, RHEBL1, RHEBP2, RHOD, RHOQP1, RHOT1P2, RHOV, RHPN1, RIBC1, RIBC2, RIMBP3, RIMS4, RIPK4, RIPPLY2, RLN1, RLN2, RMI2, RNASE10, RNASE7, RNASEH2A, RNF103-CHMP3, RNF175, RNF208, RNF225,
RNF26, RNF2P1, RNF39, RNFT1P3, ROBO3, ROR2, RPL10, RPL12P15, RPL12P18, RPL12P25, RPL13AP2, RPL14P3, RPL17P20, RPL17P22, RPL22P22, RPL23AP10, RPL23AP14, RPL23AP21, RPL23AP42, RPL23AP45, RPL23AP48, RPL23AP73, RPL23AP97, RPL26, RPL29P23,
RPL29P7, RPL35P1, RPL36AP26, RPL39P5, RPL4, RPL5P24, RPL7AP4, RPL7AP6, RPL7P42, RPL8, RPLP0, RPS10-NUDT3, RPS10P3, RPS12P28, RPS15AP1, RPS15AP38, RPS16P8, RPS16P9, RPS17, RPS18, RPS2, RPS23P1, RPS26P4, RPS2P32, RPS2P35,
RPS2P48, RPS2P5, RPS2P55, RPS2P6, RPS4XP21, RPS4Y1, RPS6KA2, RPS6P8, RPS7P14, RPS8, RPS8P10, RPS9, RPSA, RPSAP13, RPSAP14, RPSAP2, RPSAP20, RPSAP22, RPSAP3, RPSAP38, RPSAP39, RPSAP40, RPSAP41, RPSAP46, RPSAP7,
RPSAP74, RRAD, RRAS, RRAS2, RRH, RRM2, RSL24D1P6, RTEL1, RTEL1-TNFRSF6B, RTEL1P1, RTL9, RTN4R, RTN4RL2, RTTN, RUMY1, RUMY2, RUMY3, RUMY4, RUSC2, S100A11P1, S100A16, S100A2, S100A7, S100A7A, S100P,
S1PR5, SAA1, SAA2, SAA2-SAA4, SAA4, SAC3D1, SACK1B, SACK1D, SACK1G, SACK1H, SAMD10, SAPCD2, SASS6, SBF1, SBK3, SBNO2, SBSN, SCAF1, SCAND3, SCARA3, SCARF2, SCEL, SCML1, SCN5A, SCNN1A,
SCNN1D, SCRIB, SCX, SDC1, SDC4, SDF2L1, SDHDP6, SDR16C5, SDSL, SECTM1, SEMA3F, SENP3, SEPTIN4, SEPTIN8, SERBP1P1, SERINC2, SERP2, SERPINA3, SERPINB13, SERPINB3, SERPINB4, SERPINB5, SERPINB7, SERPINH1, SERPINH1P1,
SERTAD4, SESN2, SETD1A, SETP3, SETP4, SF3A2, SFN, SGCE, SH2B2, SH2D4A, SH2D4B, SH2D5, SH2D7, SH3BP4, SH3GLB2, SH3PXD2B, SH3RF3, SH3TC1, SHB, SHBG, SHCBP1, SHISA4, SHISA8, SHLD2P1, SHLD2P3,
SHMT2, SHOX2, SHROOM2, SIRT4, SIX1, SIX2, SIX4, SIX5, SKA3, SKIC2, SLBP, SLC10A4, SLC10A5, SLC12A4, SLC12A7, SLC16A13, SLC16A14, SLC16A3, SLC16A5, SLC1A5, SLC22A15, SLC22A3, SLC25A10, SLC25A15, SLC25A1P5,
SLC25A52, SLC25A5P1, SLC25A6P2, SLC26A1, SLC26A10P, SLC26A6, SLC27A6, SLC29A2, SLC2A12, SLC2A3P1, SLC2A4RG, SLC35B2, SLC35E1P1, SLC38A12, SLC38A3, SLC39A14, SLC39A7, SLC3A2, SLC41A1, SLC43A3, SLC45A1, SLC4A11, SLC4A2, SLC4A3, SLC4A9,
SLC52A2, SLC6A10P, SLC6A15, SLC6A8, SLC6A9, SLC7A1, SLC7A2, SLC7A4, SLC7A5, SLC9A5, SLCO4A1, SLFN11, SLFNL1, SLPI, SLX1B, SLX9, SMARCD2, SMCO2, SMG8, SMIM10L2A, SMIM45, SMKR1, SMO, SMOC1, SMURF2P1,
SNAP91, SNAPC2, SNCG, SNRPEP2, SNRPFP1, SNRPFP4, SNRPGP2, SNTA1, SNX18P7, SNX19P2, SNX19P3, SNX24, SNX25P1, SNX33, SNX7, SNX8, SORCS2, SOWAHA, SOWAHB, SOX15, SP6, SPAG1, SPAG4, SPAG5, SPATA18,
SPATA24, SPATA25, SPATA32, SPDL1, SPEF1, SPESP1, SPHK1, SPIN4, SPINT1, SPIRE1, SPMAP2L, SPR, SPRED2, SPRR1B, SPRR2A, SPRR2D, SPRR3, SPTBN2, SPX, SRC, SRRM3, SRRM5, SRXN1, SSH3, SSR4P1,
SSRP1, ST14, ST3GAL1P1, ST3GAL3, ST3GAL4, ST6GALNAC2, ST6GALNAC5, STAC, STC2, STEAP1, STK16, STK24P1, STK35, STOX1, STRN4, SUCLA2P1, SUGCT, SUGT1P1, SUMO1P3, SUPT16HP1, SUSD2, SUV39H1, SV2A, SVEP1, SVIL2P,
SYCE2, SYCP2L, SYDE1, SYNDIG1L, SYPL2, SYS1-DBNDD2, SYT8, TACSTD2, TAF15, TAF5, TAFAZZIN, TAS2R5, TAS2R6P, TATDN2P3, TBC1D16, TBC1D2, TBC1D26, TBC1D3C, TBC1D3D, TBC1D3K, TBPL2, TBX1, TBX18, TCAF1P1, TCEA1P2,
TCEA1P4, TCEA3, TCF19, TCP11, TDRKH, TDRP, TEAD1, TEAD2, TEAD3, TEAD4, TEDC1, TENT5B, TERT, TEX14, TEX14BP, TEX19, TEX21P, TFAP2A, TFAP2C, TFCP2L1, TFDP1, TFPI2, TGFA, TGFB1I1, TGFBR3L,
TGIF1P1, TGM1, THAP10, THBD, THEM6, THSD1, TICAM1, TICRR, TIFA, TIGD2, TIGD3, TIGD4, TIMCCP1, TIMELESS, TIMP4, TIPE3, TK1, TLCD1, TLCD3A, TLCD4-RWDD3, TLE1P1, TLE2, TLE6, TLR9, TLX3,
TM6SF2, TMCC2, TMED7-TICAM2, TMED9, TMEFF1, TMEM106C, TMEM125, TMEM132A, TMEM139, TMEM161A, TMEM171, TMEM185B, TMEM187, TMEM198, TMEM201, TMEM238, TMEM240, TMEM253, TMEM26, TMEM265, TMEM270, TMEM40, TMEM51, TMEM52, TMEM54,
TMEM61, TMEM63B, TMEM81, TMIE, TMPOP2, TMPRSS7, TMTC1, TMX2P1, TNFAIP6, TNFRSF10B, TNFRSF10D, TNFRSF12A, TNFRSF6B, TNFSF9, TNIP1, TNK1, TNNI2, TNNI3, TNNT1, TNRC18P3, TNS4, TOB2P1, TOM1L1, TONSL, TOP2A,
TOR4A, TOX2, TP53I13, TP53I3, TP53TG3D, TP63, TP73, TPBG, TPMTP1, TPRA1, TPRN, TPT1, TPT1P1, TPT1P14, TPT1P3, TPT1P5, TPTE2P4, TPX2, TRAF4, TRAIP, TRAM1L1, TRAM2, TREM2, TREX2, TRIB3,
TRIM29, TRIM37, TRIM47, TRIM6-TRIM34, TRIM60P18, TRIM74, TRIP10, TRIP13, TRIP6, TRL-AAG2-3, TROAP, TRPA1, TRPV4, TSLP, TSNARE1, TSNAX-DISC1, TSNAXIP1, TSPAN17, TSPAN4, TSSK1A, TSSK5P, TSSK6, TTC41P, TTI1, TTK,
TUBB8B, TUBBP5, TUBBP6, TULP3, TUSC1, TVP23C-CDRT4, TWIST1, TWIST2, TYMS, UAP1L1, UBA52P6, UBE2C, UBE2S, UBE2SP1, UBE2SP2, UBE2T, UBL4A, UBQLN4P1, UBTD1, UBTD2, UCN, UCN2, UCP1, UGT1A6, UGT3A2,
UHRF1, ULBP1, ULBP2, ULBP3, ULK4P1, ULK4P3, UNC5D, UPF3AP2, UPK2, UPK3BP1, URAHP, URGCP-MRPS24, USH1G, USP43, VANGL1, VASN, VAV2, VAX2, VGLL1, VGLL2, VN1R110P, VN1R42P, VN1R81P, VPS37C, VPS37D,
VSIG10L, VSTM5, WBP1LP2, WDHD1, WDR45BP1, WDR53, WDR86, WFDC2, WFDC5, WFS1, WLS, WNT10A, WNT3A, WNT4, WNT6, WNT7B, WNT9A, WRAP53, WWC1, WWC2, XG, XPOT, XPOTP1, XRCC3, YAP1,
YBX1P10, YBX1P2, YBX2, YDJC, YES1, YWHABP2, YY2, ZAR1, ZAR1L, ZBED10P, ZBED8, ZBTB12, ZBTB26, ZBTB42, ZBTB45P1, ZBTB45P2, ZBTB5, ZBTB8OSP2, ZC3H3, ZDHHC23, ZDHHC8, ZFP2, ZFP41, ZFP69B, ZFY,
ZFYVE9, ZG16B, ZKSCAN8P1, ZMYND15, ZMYND19, ZNF112, ZNF177, ZNF185, ZNF204P, ZNF205, ZNF214, ZNF229, ZNF282, ZNF285BP, ZNF296, ZNF300, ZNF311, ZNF316, ZNF319, ZNF324B, ZNF334, ZNF358, ZNF367, ZNF391, ZNF473,
ZNF48, ZNF488, ZNF496, ZNF511-PRAP1, ZNF512B, ZNF524, ZNF572, ZNF579, ZNF581, ZNF598, ZNF628, ZNF629, ZNF653, ZNF658B, ZNF670, ZNF705A, ZNF705EP, ZNF732, ZNF750, ZNF768, ZNF777, ZNF784, ZNF787, ZNF79, ZNF807P,
ZNF833P, ZNF837, ZNF853, ZNF865, ZNF878, ZNF887P, ZNF890P, ZNRF2P1, ZNRF2P2, ZSCAN12P1, ZSCAN23, ZSWIM4, ZSWIM5P2, ZWINT, ZXDA
